potassium:proton antiporter activity
Caenorhabditis elegans, Gene Ontology annotations

Enables the transfer of a solute or solutes from one side of a membrane to the other according to the reaction: K+(in) + H+(out) = K+(out) + H+(in).

Identifier: GO:0015386
Synonyms: potassium:hydrogen antiporter activity
Parent terms: is a solute:potassium antiporter activity; is a metal cation:proton antiporter activity
Aspect: molecular function
Evidence codes: IBA biological aspect of ancestor

Genes annotated directly: enables, IBA (7):
nhx-1, nhx-2, nhx-3, nhx-5, nhx-6, nhx-9, pbo-4
